Organism: Mus musculus
Source: RegNetwork

Targets (280):
2310002L09Rik, Abcb7, Acap2, Actn1, Adgrb2, Afp, Akap10, Aldh18a1, Aldoa, Alpl, Alx1, Ankrd13c, Ankrd29, Ankrd55, Apob, Aqp6, Arfip2, Arr3, Atp1b1, Auh, Azin2, B2m, Bach1, Bach2, Bcat2,
Bckdk, Bdnf, Bmp5, Brpf1, Calm3, Ccdc178, Ccdc34, Ccdc6, Ccdc9, Ccdc97, Ccl2, Ccn2, Ccng1, Cd320, Cd5l, Cdc42bpb, Cdk16, Celf5, Cept1, Cers6, Cimap3, Clca1, Clic4, Clic5, Cltc,
Cobll1, Cpeb1, Cplx2, Cs, Csf3r, Csmd3, Csnk1g1, Ctdnep1, Cxcl11, Cxcl13, Cxcr3, Cyp2b13, Dbp, Ddc, Ddr2, Defb42, Dennd2c, Dgkg, Dicer1, Dlat, Dlg2, Dock5, Dtx2, Eif4e, Eif4h,
Endou, Epas1, Evi5l, Fam13b, Fam170a, Fgd1, Fkbp5, Fosl2, Foxp2, Frmd3, Fundc2, Fut8, G3bp2, G6pc3, Gas2l1, Gde1, Gdpd2, Get3, Git1, Gnpda2, Gpx7, Grem2, Grhl2, Gtf3c2, Gys1,
H1f2, Hand2, Hif3a, Hjv, Hnrnpu, Hoxd4, Hsd3b4, Hspd1, Iffo1, Igf2, Igsf5, Ihh, Il13, Il1b, Il20, Il3, Il6, Ildr1, Immt, Iqgap1, Jun, Kat6a, Kcnb1, Kcnf1, Kctd10,
Kctd11, Kif2a, Klf6, Kncn, Krt23, Lama2, Lamc1, Lamp5, Large2, Lcorl, Letm2, Lnpep, Lpp, Lrp10, Lynx1, Maf1, Mal2, Map3k12, Mapre1, Mbnl1, Mbtd1, Mmgt1, Msn, Ncoa4, Ndrg3,
Negr1, Nfat5, Nhej1, Noct, Nol4l, Npas3, Npepps, Nwd2, Oaz1, Ocln, Olfml1, Oprd1, Optc, Orc2, P4ha1, Pak3, Papola, Pdcd10, Pde6d, Pdlim3, Peg10, Per1, Pgrmc1, Phactr3, Phax,
Phc3, Piezo2, Pigv, Pkm, Plscr3, Pmis2, Pnpla6, Ppip5k1, Ppp4r2, Prom1, Psmd5, Ptbp2, Ptprg, Pxk, Rab5if, Rab6b, Rabl6, Rad21, Ralgapa1, Rbm47, Rcan1, Rce1, Rell1, Rhoa, Rnf38,
Rragc, Rrbp1, Rsbn1l, Ryr2, Sbk1, Scaf11, Sec31a, Serp1, Setbp1, Sgk1, Shisa7, Sis, Slc13a5, Slc1a5, Slc25a20, Slc25a34, Slc25a51, Slc2a3, Slc35a4, Slc39a8, Slc41a1, Slc46a3, Slc4a3, Slc4a8, Slc52a2,
Slc6a4, Slc7a1, Slc9a6, Slco5a1, Smarcd1, Smpd2, Snx17, Sox11, Sox4, Spata7, Spef1, Sprr2a1, Sprr2b, Sspo, Stk24, Strada, Tada2a, Taf4, Tbc1d10b, Tbc1d22b, Tbr1, Tfdp2, Tgfb1i1, Tgfbr1, Tial1,
Timm17a, Tmcc3, Tmed3, Tmem50b, Tmem87a, Tmsb4x, Tnpo3, Tox, Trappc3, Trpv6, Tshz3, Ttc28, Tubb2b, Uba2, Ube2f, Ugt8a, Unc50, Vav3, Vma21, Vps50, Wdr43, Wfdc3, Zbtb4, Zbtb41, Zbtb47,
Zdhhc7, Zfp46, Zfp691, Zfp827, Zic1

Regulator: mmu-miR-122-5p
